# ABprapapp

Organism: Caenorhabditis elegans
Source: Alliance of Genome Resources curated wild-type expression

embryonic cell

Genes expressed here (4):
- ten-1 (EGF-like domain-containing protein;Teneurin-1;Tox-GHH domain-containing protein): (Nematoda Life Stage, in situ reporter) PMID:15936327
- hlh-2 (Helix-loop-helix protein hlh-2): (Nematoda Life Stage, immunohistochemistry) PMID:9187144
- elt-6 (Transcription factor elt-6): (Nematoda Life Stage, in situ reporter) PMID:11532911
- egl-18 (Putative transcription factor egl-18): (Nematoda Life Stage, in situ reporter) PMID:11532911

Identifier: WBbt:0006290
Parent terms: is a embryonic cell
